ammonia-lyase activity
Xenopus tropicalis, Gene Ontology annotations

Catalysis of the release of ammonia by the cleavage of a carbon-nitrogen bond or the reverse reaction with ammonia as a substrate.

Identifier: GO:0016841
Parent terms: is a carbon-nitrogen lyase activity
Child terms with annotated genes: L-serine ammonia-lyase activity (4); histidine ammonia-lyase activity (2); threonine deaminase activity (3); formimidoyltetrahydrofolate cyclodeaminase activity (1)
Aspect: molecular function
Evidence codes: IEA electronic annotation

Genes annotated directly (3):
- hal (histidine ammonia-lyase, gene 1): enables, IEA
- hal.2 (histidine ammonia-lyase, gene 2): enables, IEA
- srr (serine racemase): enables, IEA

Further genes annotated to more specific terms (4):
- sds (serine dehydratase)
- XB5822195 (threo-3-hydroxyaspartate ammonia-lyase-like)
- ftcd (formimidoyltransferase cyclodeaminase)
- sdsl (serine dehydratase like)
